# Peptidase M1, membrane alanine aminopeptidase

Organism: Homo sapiens
Source: Enrichr library InterPro Domains 2019
Set type: genes whose proteins contain a domain or belong to a family
Resource: https://www.ebi.ac.uk/interpro/

Genes (13):
- ERAP2 (endoplasmic reticulum aminopeptidase 2)
- RNPEPL1 (arginyl aminopeptidase like 1)
- ANPEP (alanyl aminopeptidase, membrane)
- TRHDE (thyrotropin releasing hormone degrading enzyme)
- LTA4H (leukotriene A4 hydrolase)
- ERAP1 (endoplasmic reticulum aminopeptidase 1)
- RNPEP (arginyl aminopeptidase)
- LNPEP (leucyl and cystinyl aminopeptidase)
- LVRN (laeverin)
- AOPEP (aminopeptidase O (putative))
- NPEPPS (aminopeptidase puromycin sensitive)
- ENPEP (glutamyl aminopeptidase)
- NPEPPSP1 (NPEPPS pseudogene 1)
